Organism: Candida albicans SC5314
Source: Gene Ontology annotations
Aspect: molecular function
Evidence codes: IBA biological aspect of ancestor; IMP mutant phenotype

Genes annotated directly (2):
- HMT1: enables, IMP PMID:17483287
- CAALFM_C203130WA (protein-arginine N-methyltransferase): enables, IBA

GO term: protein-arginine omega-N monomethyltransferase activity
Catalysis of the addition of a methyl group to either of the unmethylated terminal nitrogen atoms (also called omega nitrogen) in peptidyl-arginine to form an omega-N-G-monomethylated arginine residue. The reaction is S-adenosyl-L-methionine + [protein]-L-arginine = S-adenosyl-L-homocysteine + [protein]-Nomega-methyl-L-arginine.
Identifier: GO:0035241
Synonyms: protein arginine omega-N monomethylase activity
Parent terms: is a protein-arginine N-methyltransferase activity
